carbohydrate transmembrane transport
Sus scrofa, Gene Ontology annotations

The process in which a carbohydrate is transported across a membrane.

Identifier: GO:0034219
Synonyms: carbohydrate membrane transport; transmembrane carbohydrate transport
Parent terms: is a carbohydrate transport; is a transmembrane transport
Child terms with annotated genes: monosaccharide transmembrane transport (28); glycerol transmembrane transport (4); gluconate transmembrane transport (1); carbohydrate import across plasma membrane (17)
Aspect: biological process
Evidence codes: IEA electronic annotation

Genes annotated directly: involved in, IEA (6):
- SLC50A1 (solute carrier family 50 member 1)
- SLC5A11 (solute carrier family 5 member 11)
- TMEM144 (transmembrane protein 144)
- SLC5A10 (solute carrier family 5 member 10)
- SLC5A9 (solute carrier family 5 member 9)
- SLC5A3 (solute carrier family 5 member 3)

Further genes annotated to more specific terms (29):
AQP1, AQP11, AQP2, AQP3, FDFT1, LOC102159834, SLC23A1, SLC23A2, SLC26A7, SLC27A1, SLC27A4, SLC2A1, SLC2A10, SLC2A11, SLC2A12, SLC2A2, SLC2A3, SLC2A4, SLC2A5, SLC2A7, SLC2A8, SLC2A9, SLC45A1, SLC45A2, SLC5A1,
SLC5A2, SLC5A4, TRARG1, ZDHHC7
